# TARBP1

Organism: Homo sapiens
Source: Harmonizome dataset Pathway Commons Protein-Protein Interactions
Set type: interacting protein
Association: protein-protein associations from low-throughput or high-throughput protein-protein interaction data
Measurement: association by data aggregation

TAR (HIV-1) RNA binding protein 1. HIV-1, the causative agent of acquired immunodeficiency syndrome (AIDS), contains an RNA genome that produces a chromosomally integrated DNA during the replicative cycle. Activation of HIV-1 gene expression by the transactivator Tat is dependent on an RNA regulatory element (TAR) located downstream of the transcription initiation site. This element forms a stable stem-loop structure and can be bound by either the protein encoded by this gene or by RNA polymerase II. This protein may act to disengage RNA polymerase II from TAR during transcriptional elongation. Alternatively spliced transcripts of this gene may exist, but their full-length natures have not been determined. [provided by RefSeq, Jul 2008] (NCBI Entrez Gene Database, 6894)

Genes (67):
- AHCYL1 (adenosylhomocysteinase like 1)
- AHCYL2 (adenosylhomocysteinase like 2)
- AP3M1 (adaptor related protein complex 3 subunit mu 1)
- ARHGEF10 (Rho guanine nucleotide exchange factor 10)
- BCR (BCR activator of RhoGEF and GTPase)
- BOP1 (BOP1 ribosomal biogenesis factor)
- C11orf58 (chromosome 11 open reading frame 58)
- CRTAP (cartilage associated protein)
- CSNK2A1 (casein kinase 2 alpha 1)
- CSNK2A2 (casein kinase 2 alpha 2)
- CSNK2B (casein kinase 2 beta)
- CTNND1 (catenin delta 1)
- CUL4B (cullin 4B)
- DKC1 (dyskerin pseudouridine synthase 1)
- DMWD (DM1 locus, WD repeat containing)
- EIF3A (eukaryotic translation initiation factor 3 subunit A)
- EIF3H (eukaryotic translation initiation factor 3 subunit H)
- FKBP5 (FKBP prolyl isomerase 5)
- GPN1 (GPN-loop GTPase 1)
- GPN3 (GPN-loop GTPase 3)
- HSF1 (heat shock transcription factor 1)
- HSF2 (heat shock transcription factor 2)
- HSF4 (heat shock transcription factor 4)
- IWS1 (interacts with SUPT6H, CTD assembly factor 1)
- KDM4A (lysine demethylase 4A)
- MYCBP2 (MYC binding protein 2)
- MYO15A (myosin XVA)
- NAF1 (nuclear assembly factor 1 ribonucleoprotein)
- NELFE (negative elongation factor complex member E)
- NHP2 (NHP2 ribonucleoprotein)
- NOP10 (NOP10 ribonucleoprotein)
- NRF1 (nuclear respiratory factor 1)
- P3H1 (prolyl 3-hydroxylase 1)
- PABIR2 (PABIR family member 2)
- PHLPP1 (PH domain and leucine rich repeat protein phosphatase 1)
- PHLPP2 (PH domain and leucine rich repeat protein phosphatase 2)
- POLR2G (RNA polymerase II subunit G)
- POLR2I (RNA polymerase II subunit I)
- PPIB (peptidylprolyl isomerase B)
- PPP1R9A (protein phosphatase 1 regulatory subunit 9A)
- PPP1R9B (protein phosphatase 1 regulatory subunit 9B)
- PSME3 (proteasome activator subunit 3)
- RABEP1 (rabaptin, RAB GTPase binding effector protein 1)
- RAD51AP1 (RAD51 associated protein 1)
- SESTD1 (SEC14 and spectrin domain containing 1)
- SET (SET nuclear proto-oncogene)
- SHQ1 (SHQ1, H/ACA ribonucleoprotein assembly factor)
- SREK1 (splicing regulatory glutamic acid and lysine rich protein 1)
- STK11 (serine/threonine kinase 11)
- SUGT1 (SGT1 assembly cochaperone of MIS12 kinetochore complex)
- SUPT6H (SPT6 homolog, histone chaperone and transcription elongation factor)
- TCOF1 (treacle ribosome biogenesis factor 1)
- TIMM13 (translocase of inner mitochondrial membrane 13)
- TP53 (tumor protein p53)
- TRMT11 (tRNA methyltransferase 11)
- UBC (ubiquitin C)
- UBR5 (ubiquitin protein ligase E3 component n-recognin 5)
- USP1 (ubiquitin specific peptidase 1)
- USP12 (ubiquitin specific peptidase 12)
- WDR20 (WD repeat domain 20)
- WDR48 (WD repeat domain 48)
- WDR70 (WD repeat domain 70)
- WRN (WRN RecQ like helicase)
- YLPM1 (YLP motif containing 1)
- ZBTB2 (zinc finger and BTB domain containing 2)
- ZBTB33 (zinc finger and BTB domain containing 33)
- ZNF639 (zinc finger protein 639)

Link: http://www.ncbi.nlm.nih.gov/gene/6894
